GO term: negative regulation of CAMKK-AMPK signaling cascade
Species: Rattus norvegicus
Database: Gene Ontology annotations
Description: Any process that stops, prevents or reduces the frequency, rate or extent of CAMKK-AMPK signaling cascade.
Identifier: GO:1905290
Synonyms: down regulation of CAMKK-AMPK signaling cascade; down-regulation of CAMKK-AMPK signaling cascade; downregulation of CAMKK-AMPK signaling cascade
Parent terms: is a negative regulation of calcium-mediated signaling; is a regulation of CAMKK-AMPK signaling cascade
Regulates: negatively regulates CAMKK-AMPK signaling cascade
Aspect: biological process
Evidence codes: IMP mutant phenotype

Genes annotated directly (1):
- Egln1 (egl-9 family hypoxia-inducible factor 1): involved in, IMP PMID:22128786
